Organism: Rattus norvegicus
Source: Rat Genome Database, Mammalian Phenotype annotations

Genes whose perturbation gives this phenotype (1):
- Csf1r (colony stimulating factor 1 receptor): PMID:33450391

Phenotype: decreased anterior commissure size
reduced size of a round bundle of nerve fibers that crosses the midline of the brain near the anterior limit of the third ventricle
Identifier: MP:0008226
Synonyms: decreased size of anterior commissure; reduced size of Ac; reduced size of anterior commissure; reduced size of commissura anterior; reduced size of commissure anterior
Parent terms: is a abnormal anterior commissure morphology
